succinyl-CoA hydrolase activity (GO:0004778)
Homo sapiens, miEAA, GO Annotations indirect mature

microRNAs (2):
- hsa-miR-7-5p
- hsa-miR-335-5p
